Regulator (lncRNA or gene): PCAT29 (prostate cancer associated transcript 29)
Species: Homo sapiens
Database: LncTarD

Positively regulated targets (2):
- MIR221 (microRNA 221): Pulmonary fibrosis, inflammatory response(-);fibrotic(-); PMID 29620190
- PTEN (phosphatase and tensin homolog): Non-small cell lung cancer, ceRNA(miR-494), cancer progression(+);cell proliferation(+); PMID 34936288

Negatively regulated targets (4):
- MAPK1 (mitogen-activated protein kinase 1): Pulmonary fibrosis, inflammatory response(-);fibrotic(-); PMID 29620190
- MAPK3 (mitogen-activated protein kinase 3): Pulmonary fibrosis, inflammatory response(-);fibrotic(-); PMID 29620190
- RASAL1 (RAS protein activator like 1): Pulmonary fibrosis, inflammatory response(-);fibrotic(-); PMID 29620190
- TGFB1 (transforming growth factor beta 1): Pulmonary fibrosis, inflammatory response(-);fibrotic(-); PMID 29620190
